GO term: poly(A)-dependent snoRNA 3'-end processing
Species: Caenorhabditis elegans
Database: Gene Ontology annotations
Description: Any process involved in forming the mature 3' end of a snoRNA molecule linked to prior polyadenylation of the 3'-end of the precursor snoRNA.
Identifier: GO:0071051
Synonyms: polyadenylation-dependent snoRNA 3'-end processing
Parent terms: is a sno(s)RNA 3'-end processing
Aspect: biological process
Evidence codes: IBA biological aspect of ancestor

Genes annotated directly: involved in, IBA (6):
exos-4.1, crn-5, exos-4.2, exos-3, crn-3, exos-2
